Organism: Homo sapiens
Source: Enrichr library DisGeNET
Set type: genes associated with a disease
Resource: https://www.disgenet.org

Genes (13):
- ABCB1 (ATP binding cassette subfamily B member 1)
- AR (androgen receptor)
- CAD (carbamoyl-phosphate synthetase 2, aspartate transcarbamylase, and dihydroorotase)
- CBS (cystathionine beta-synthase)
- CDC25A (cell division cycle 25A)
- HIF1A (hypoxia inducible factor 1 subunit alpha)
- KRAS (KRas proto-oncogene, GTPase)
- MET (MET proto-oncogene, receptor tyrosine kinase)
- NRP1 (neuropilin 1)
- PIK3CA (phosphatidylinositol-4,5-bisphosphate 3-kinase catalytic subunit alpha)
- PLG (plasminogen)
- SPDEF (SAM pointed domain containing ETS transcription factor)
- ULK1 (unc-51 like autophagy activating kinase 1)

Gene set: Cancer Relapse
